# aldehyde metabolic process

Organism: Pseudomonas aeruginosa PAO1
Source: Gene Ontology annotations
Aspect: biological process
Evidence codes: IBA biological aspect of ancestor; IEA electronic annotation

The chemical reactions and pathways involving aldehydes, any organic compound with the formula R-CH=O, as carried out by individual cells.

Genes annotated directly (1):
- PA0366 (coniferyl aldehyde dehydrogenase): involved in, IEA; IBA

Further genes annotated to more specific terms (37):
aceA, aceK, adhC, dxr, dxs, epd, gcl, glcB, gloA1, gloA2, ispD, ispE, ispF, ispG, lytB, PA0550, PA1135, PA1500, PA1501, PA1813, PA2719, PA3628, PA4167, PA4171, PA4336,
pdxA, pdxB, pdxH, pdxY, pfpI, phzG1, phzG2, rpe, rpiA, tal, tktA, tpiA

Identifier: GO:0006081
Synonyms: aldehyde metabolism; alkanal metabolic process; alkanal metabolism
Parent terms: is a metabolic process
Child terms with annotated genes: methylglyoxal metabolic process (9); glyceraldehyde-3-phosphate metabolic process (12); pyridoxal 5'-phosphate metabolic process (7); aldehyde biosynthetic process (8); aldehyde catabolic process (13); formaldehyde metabolic process (2); glyoxylate metabolic process (7)
